Organism: Homo sapiens
Source: miEAA, miRTarBase mature

microRNAs (10):
hsa-miR-7856-5p hsa-miR-373-3p hsa-miR-3658 hsa-miR-302a-3p hsa-miR-302d-3p hsa-miR-4267 hsa-miR-5193 hsa-miR-660-3p hsa-miR-6736-3p hsa-miR-4268

microRNA set: LEFTY2
